Organism: Mus musculus
Source: miEAA, miRWalk GO mature

microRNAs (24):
mmu-miR-101a-3p, mmu-miR-124-3p, mmu-miR-126a-3p, mmu-miR-142a-3p, mmu-miR-149-5p, mmu-miR-15a-5p, mmu-miR-17-5p, mmu-miR-181a-5p, mmu-miR-19b-3p, mmu-miR-1a-3p, mmu-miR-223-3p, mmu-miR-26a-5p, mmu-miR-297a-5p, mmu-mir-29a, mmu-miR-30e-5p, mmu-miR-324-3p, mmu-miR-340-5p, mmu-miR-362-5p, mmu-miR-425-5p, mmu-miR-433-3p, mmu-miR-541-5p, mmu-miR-7b-5p, mmu-miR-9-5p, mmu-miR-96-5p

microRNA set: GO0030971 receptor tyrosine kinase binding
